# Ionocyte, Airway epithelium

Organism: Homo sapiens
Source: CellMarker 2.0
Tissue: Airway epithelium
Condition: normal

Marker genes (3):
- ASCL3 (achaete-scute family bHLH transcription factor 3): experiment (PMID 32726565, 33730024)
- CFTR (CF transmembrane conductance regulator): experiment (PMID 32726565, 33730024)
- FOXI1 (forkhead box I1): experiment (PMID 33730024)

Cell Ontology: CL:0005006
Papers: A Single-Cell Atlas of the Human Healthy Airways. American journal of respiratory and critical care medicine 2020 (PMID 32726565) | Single-cell longitudinal analysis of SARS-CoV-2 infection in human airway epithelium identifies target cells, alterations in gene expression, and cell state changes. PLoS biology 2021 (PMID 33730024)
